Disease: Hereditary late-onset Parkinson disease
Species: Homo sapiens
Database: Orphanet rare diseases and associated genes
Description: Hereditary late-onset Parkinson disease (LOPD) is a form of Parkinson disease (PD), characterized by an age of onset of more than 50 years, tremor at rest, gait complaints and falls, bradykinesia, rigidity and painful cramps. Patients usually present a low risk of developing non motor symptoms, dystonia, dyskinesia and levodopa-induced dyskinesia (LID).
Identifier: ORPHA:411602
Parent terms: is a Genetic neurodegenerative disease with dementia; is a Rare parkinsonian syndrome due to genetic neurodegenerative disease; is a Genetic primary orthostatic hypotension; is a Rare parkinsonian syndrome due to neurodegenerative disease; is a Neurodegenerative disease with dementia; is a Primary orthostatic hypotension

Associated genes (7):
- DNAJC13 (DnaJ heat shock protein family (Hsp40) member C13): disease-causing germline mutation(s) (gain of function), PMID:24218364
- EIF4G1 (eukaryotic translation initiation factor 4 gamma 1): candidate gene tested, (not yet assessed)
- GBA1 (glucosylceramidase beta 1): major susceptibility factor, PMID:18987351
- GIGYF2 (GRB10 interacting GYF protein 2): candidate gene tested, (not yet assessed)
- LRRK2 (leucine rich repeat kinase 2): disease-causing germline mutation(s) (gain of function), PMID:22166458
- SNCA (synuclein alpha): disease-causing germline mutation(s) (gain of function), PMID:17489854 PMID:18704525 PMID:20013014
- VPS35 (VPS35 retromer complex component): disease-causing germline mutation(s), PMID:22166458
